spinal cord association neuron differentiation
Macaca mulatta, Gene Ontology annotations

The process in which neuroepithelial cells in the neural tube acquire specialized structural and/or functional features of association neurons. Association neurons are cells located in the dorsal portion of the spinal cord that integrate sensory input. Differentiation includes the processes involved in commitment of a cell to a specific fate.

Identifier: GO:0021527
Synonyms: spinal cord dorsal interneuron differentiation
Parent terms: is a cell differentiation in spinal cord; is a central nervous system neuron differentiation; part of dorsal spinal cord development
Aspect: biological process
Evidence codes: IEA electronic annotation

Genes annotated directly (2):
- LHX1 (LIM homeobox 1): involved in, IEA
- LHX5 (LIM homeobox 5): involved in, IEA
